Organism: Homo sapiens
Source: Harmonizome dataset COMPARTMENTS Curated Protein Localization Evidence Scores
Set type: cellular component
Association: protein-cellular component associations by integrating evidence from manual literature curation
Measurement: association by literature curation

Genes (8):
- HAUS8 (HAUS augmin like complex subunit 8)
- HAUS6 (HAUS augmin like complex subunit 6)
- HAUS7 (HAUS augmin like complex subunit 7)
- HAUS4 (HAUS augmin like complex subunit 4)
- HAUS5 (HAUS augmin like complex subunit 5)
- HAUS2 (HAUS augmin like complex subunit 2)
- HAUS3 (HAUS augmin like complex subunit 3)
- HAUS1 (HAUS augmin like complex subunit 1)

Set: haus complex
A protein complex that localizes to interphase centrosomes and to mitotic spindle tubules and regulates mitotic spindle assembly and centrosome integrity; in human, the complex consists of eight subunits, some of which are homologous to subunits of the Drosophila Augmin complex. (Gene Ontology, GO_0070652)
